# potassium ion transport (GO:0006813)

Organism: Homo sapiens
Source: miEAA, GO Annotations indirect mature

microRNAs (708):
hsa-miR-3922-3p, hsa-miR-4759, hsa-miR-378f, hsa-miR-365a-5p, hsa-miR-302d-3p, hsa-miR-3127-3p, hsa-miR-4701-3p, hsa-miR-1909-3p, hsa-miR-1236-3p, hsa-miR-369-3p, hsa-miR-6847-3p, hsa-miR-676-3p, hsa-miR-4322, hsa-miR-584-5p, hsa-miR-7161-3p, hsa-miR-3977, hsa-miR-324-5p, hsa-miR-1321, hsa-miR-520d-3p, hsa-miR-190a-3p, hsa-miR-1277-5p, hsa-miR-374b-5p, hsa-miR-3612, hsa-miR-526b-5p, hsa-miR-6756-3p,
hsa-miR-6852-5p, hsa-miR-6883-3p, hsa-miR-548az-3p, hsa-miR-5088-3p, hsa-miR-6817-5p, hsa-miR-216b-5p, hsa-miR-4534, hsa-miR-3664-3p, hsa-miR-5683, hsa-miR-634, hsa-miR-6831-5p, hsa-miR-502-3p, hsa-miR-455-3p, hsa-miR-597-3p, hsa-miR-665, hsa-miR-8485, hsa-miR-3156-5p, hsa-miR-214-5p, hsa-miR-4698, hsa-miR-331-3p, hsa-miR-4679, hsa-miR-608, hsa-miR-6826-3p, hsa-miR-151a-3p, hsa-miR-6506-5p,
hsa-miR-4252, hsa-miR-8073, hsa-miR-6716-5p, hsa-miR-6817-3p, hsa-miR-4768-5p, hsa-miR-541-5p, hsa-miR-6801-3p, hsa-miR-508-5p, hsa-miR-6079, hsa-miR-6795-3p, hsa-miR-526b-3p, hsa-miR-548x-5p, hsa-miR-630, hsa-miR-3116, hsa-miR-3910, hsa-miR-32-5p, hsa-miR-125b-5p, hsa-miR-6764-5p, hsa-miR-655-3p, hsa-miR-1281, hsa-miR-4722-3p, hsa-miR-548am-3p, hsa-miR-3179, hsa-miR-4707-5p, hsa-miR-1304-3p,
hsa-miR-507, hsa-miR-675-3p, hsa-miR-24-3p, hsa-miR-143-3p, hsa-miR-4791, hsa-miR-3065-3p, hsa-miR-615-5p, hsa-miR-411-5p, hsa-miR-6807-5p, hsa-miR-3122, hsa-miR-544b, hsa-miR-4778-3p, hsa-miR-4725-5p, hsa-miR-4667-3p, hsa-miR-6754-5p, hsa-miR-190b-5p, hsa-miR-6765-3p, hsa-miR-204-5p, hsa-miR-4716-5p, hsa-miR-576-3p, hsa-miR-1291, hsa-miR-98-5p, hsa-miR-6816-5p, hsa-miR-1292-3p, hsa-miR-498-5p,
hsa-miR-450b-5p, hsa-miR-761, hsa-miR-6889-3p, hsa-miR-3680-3p, hsa-miR-7848-3p, hsa-miR-6878-3p, hsa-miR-6811-3p, hsa-miR-4267, hsa-miR-3936, hsa-miR-125a-3p, hsa-miR-129-5p, hsa-miR-6728-3p, hsa-miR-205-5p, hsa-miR-6893-3p, hsa-miR-548g-5p, hsa-miR-6873-3p, hsa-miR-6504-3p, hsa-miR-6790-3p, hsa-miR-6785-5p, hsa-miR-6832-5p, hsa-miR-329-3p, hsa-miR-6715a-3p, hsa-miR-433-5p, hsa-miR-4739, hsa-miR-212-5p,
hsa-miR-328-3p, hsa-miR-4257, hsa-miR-1302, hsa-miR-16-5p, hsa-miR-218-5p, hsa-miR-616-5p, hsa-miR-3655, hsa-miR-6792-3p, hsa-miR-3663-5p, hsa-miR-4770, hsa-miR-657, hsa-miR-5004-3p, hsa-miR-2467-3p, hsa-miR-4802-5p, hsa-miR-3675-3p, hsa-miR-29b-1-5p, hsa-miR-378d, hsa-miR-363-3p, hsa-miR-2116-3p, hsa-miR-212-3p, hsa-miR-6133, hsa-miR-645, hsa-miR-548ar-3p, hsa-miR-636, hsa-miR-5011-5p,
hsa-miR-4708-5p, hsa-miR-520c-3p, hsa-miR-148b-3p, hsa-miR-4673, hsa-miR-4269, hsa-miR-362-5p, hsa-miR-6867-5p, hsa-miR-7-1-3p, hsa-miR-520h, hsa-miR-152-5p, hsa-miR-6719-3p, hsa-miR-4434, hsa-miR-8085, hsa-miR-642b-3p, hsa-miR-4316, hsa-miR-7106-5p, hsa-miR-5591-5p, hsa-miR-6072, hsa-miR-374a-3p, hsa-miR-1825, hsa-miR-19a-3p, hsa-miR-5702, hsa-miR-574-5p, hsa-miR-617, hsa-miR-3913-5p,
hsa-miR-214-3p, hsa-miR-550a-3-5p, hsa-miR-556-3p, hsa-miR-6797-5p, hsa-miR-423-5p, hsa-miR-1976, hsa-miR-4651, hsa-miR-6514-3p, hsa-miR-196b-5p, hsa-miR-3201, hsa-miR-1-3p, hsa-miR-1-5p, hsa-miR-373-3p, hsa-miR-5189-3p, hsa-miR-6823-3p, hsa-miR-765, hsa-miR-4645-5p, hsa-miR-548ac, hsa-miR-4646-5p, hsa-miR-3909, hsa-miR-297, hsa-miR-489-3p, hsa-miR-3689c, hsa-miR-6742-3p, hsa-miR-449c-5p,
hsa-miR-4290, hsa-miR-497-5p, hsa-miR-3646, hsa-miR-4731-3p, hsa-miR-764, hsa-miR-642a-3p, hsa-miR-6787-3p, hsa-miR-6876-5p, hsa-miR-4633-5p, hsa-miR-6741-3p, hsa-miR-3665, hsa-miR-6780a-5p, hsa-miR-203a-3p, hsa-miR-4632-5p, hsa-miR-3160-5p, hsa-miR-6086, hsa-miR-3155a, hsa-miR-4712-5p, hsa-miR-3189-3p, hsa-miR-215-5p, hsa-miR-103a-3p, hsa-miR-6766-5p, hsa-miR-513c-3p, hsa-miR-6809-3p, hsa-miR-5089-5p,
hsa-miR-3689d, hsa-miR-493-5p, hsa-miR-3180, hsa-miR-4772-3p, hsa-miR-377-5p, hsa-miR-6727-3p, hsa-miR-6851-5p, hsa-miR-4757-5p, hsa-miR-6754-3p, hsa-miR-4533, hsa-miR-26b-3p, hsa-miR-7850-5p, hsa-miR-548d-3p, hsa-miR-4756-5p, hsa-miR-5590-5p, hsa-miR-422a, hsa-miR-20a-5p, hsa-miR-361-5p, hsa-miR-1307-3p, hsa-miR-8052, hsa-miR-6878-5p, hsa-miR-124-3p, hsa-miR-370-3p, hsa-miR-128-3p, hsa-miR-506-5p,
hsa-miR-7110-5p, hsa-miR-3605-5p, hsa-miR-335-5p, hsa-miR-510-3p, hsa-miR-3689b-3p, hsa-miR-6756-5p, hsa-miR-7704, hsa-miR-6842-5p, hsa-miR-139-5p, hsa-miR-6509-5p, hsa-miR-6814-5p, hsa-miR-302b-3p, hsa-miR-548aj-5p, hsa-miR-708-3p, hsa-miR-575, hsa-miR-3196, hsa-miR-6827-3p, hsa-miR-2114-3p, hsa-miR-335-3p, hsa-miR-640, hsa-miR-1470, hsa-miR-4786-3p, hsa-miR-4454, hsa-miR-8088, hsa-miR-623,
hsa-miR-30b-3p, hsa-miR-4652-3p, hsa-miR-4789-5p, hsa-miR-3927-3p, hsa-miR-3187-3p, hsa-miR-122-3p, hsa-miR-100-5p, hsa-miR-495-5p, hsa-miR-6516-5p, hsa-miR-4691-5p, hsa-miR-302a-5p, hsa-miR-302b-5p, hsa-miR-30c-2-3p, hsa-miR-3149, hsa-miR-4801, hsa-miR-1207-5p, hsa-miR-548c-3p, hsa-miR-3622a-3p, hsa-miR-6849-3p, hsa-miR-588, hsa-miR-5692b, hsa-miR-378i, hsa-miR-4251, hsa-miR-1262, hsa-miR-372-3p,
hsa-miR-6887-3p, hsa-miR-6747-3p, hsa-miR-1915-3p, hsa-miR-6893-5p, hsa-miR-4441, hsa-miR-4668-3p, hsa-miR-144-3p, hsa-miR-7152-3p, hsa-miR-221-5p, hsa-miR-4284, hsa-miR-4646-3p, hsa-miR-9500, hsa-miR-339-5p, hsa-miR-4296, hsa-miR-1294, hsa-miR-520g-3p, hsa-miR-1911-3p, hsa-miR-6127, hsa-miR-4685-3p, hsa-miR-3190-3p, hsa-miR-582-3p, hsa-miR-3130-3p, hsa-miR-3671, hsa-miR-6077, hsa-miR-5690,
hsa-miR-2115-3p, hsa-miR-6752-3p, hsa-miR-548a-3p, hsa-miR-4476, hsa-miR-373-5p, hsa-miR-4446-5p, hsa-miR-6715b-5p, hsa-miR-10a-5p, hsa-miR-6840-3p, hsa-miR-1200, hsa-miR-504-3p, hsa-miR-1269b, hsa-miR-6778-3p, hsa-miR-30a-5p, hsa-miR-1271-3p, hsa-miR-378b, hsa-miR-548aq-3p, hsa-miR-4768-3p, hsa-miR-4635, hsa-miR-223-5p, hsa-miR-6771-3p, hsa-miR-4796-3p, hsa-miR-4676-5p, hsa-miR-6775-3p, hsa-miR-511-3p,
hsa-miR-6883-5p, hsa-miR-6515-3p, hsa-miR-6821-5p, hsa-miR-6868-3p, hsa-miR-127-3p, hsa-miR-3065-5p, hsa-miR-4279, hsa-miR-5681b, hsa-miR-5692c, hsa-miR-3199, hsa-miR-3119, hsa-miR-548aw, hsa-miR-149-3p, hsa-miR-4324, hsa-miR-6808-5p, hsa-miR-8082, hsa-miR-6891-3p, hsa-miR-6825-5p, hsa-miR-4793-5p, hsa-miR-6776-3p, hsa-miR-6505-5p, hsa-miR-374a-5p, hsa-miR-519d-3p, hsa-miR-5196-3p, hsa-miR-548e-3p,
hsa-miR-218-2-3p, hsa-miR-378e, hsa-miR-4436b-3p, hsa-miR-3157-5p, hsa-miR-7515, hsa-miR-4287, hsa-miR-3152-5p, hsa-miR-5580-3p, hsa-miR-342-3p, hsa-miR-19b-3p, hsa-miR-3622b-3p, hsa-miR-3162-3p, hsa-miR-4282, hsa-miR-6744-3p, hsa-miR-383-5p, hsa-miR-6732-5p, hsa-miR-6751-3p, hsa-miR-431-5p, hsa-miR-487a-3p, hsa-miR-6726-5p, hsa-miR-6821-3p, hsa-miR-1233-3p, hsa-miR-4265, hsa-miR-5694, hsa-miR-6783-3p,
hsa-miR-548s, hsa-miR-7151-3p, hsa-miR-4438, hsa-miR-4298, hsa-miR-3672, hsa-miR-1273h-3p, hsa-miR-505-3p, hsa-miR-5689, hsa-miR-548ae-3p, hsa-miR-25-3p, hsa-miR-7159-5p, hsa-miR-8065, hsa-miR-4638-5p, hsa-miR-1306-5p, hsa-miR-340-3p, hsa-miR-182-3p, hsa-miR-1185-5p, hsa-miR-548h-3p, hsa-miR-3667-3p, hsa-miR-4537, hsa-miR-4516, hsa-miR-30c-1-3p, hsa-miR-6810-3p, hsa-miR-376b-3p, hsa-miR-3133,
hsa-miR-557, hsa-miR-432-5p, hsa-miR-6749-3p, hsa-miR-142-3p, hsa-miR-7-5p, hsa-miR-625-3p, hsa-miR-892c-5p, hsa-miR-4270, hsa-miR-302d-5p, hsa-miR-1827, hsa-miR-2355-3p, hsa-miR-130b-5p, hsa-miR-296-3p, hsa-miR-501-3p, hsa-miR-3176, hsa-miR-6722-3p, hsa-miR-2392, hsa-miR-92a-3p, hsa-miR-603, hsa-miR-6731-5p, hsa-miR-4256, hsa-miR-6730-5p, hsa-miR-3184-5p, hsa-miR-29b-2-5p, hsa-miR-4753-3p,
hsa-miR-619-5p, hsa-miR-520e-3p, hsa-miR-4300, hsa-miR-298, hsa-miR-6165, hsa-miR-454-5p, hsa-miR-6833-3p, hsa-miR-6864-5p, hsa-miR-6752-5p, hsa-miR-2276-3p, hsa-miR-6791-3p, hsa-miR-4663, hsa-miR-548aj-3p, hsa-miR-6833-5p, hsa-miR-567, hsa-miR-3679-5p, hsa-miR-183-5p, hsa-miR-3941, hsa-miR-6503-3p, hsa-miR-4514, hsa-miR-548j-3p, hsa-miR-6511a-5p, hsa-miR-302c-3p, hsa-miR-4700-3p, hsa-miR-650,
hsa-miR-6890-5p, hsa-miR-28-3p, hsa-miR-602, hsa-miR-770-5p, hsa-miR-192-5p, hsa-miR-1253, hsa-miR-377-3p, hsa-miR-4668-5p, hsa-miR-9-5p, hsa-miR-548x-3p, hsa-miR-1343-3p, hsa-miR-4517, hsa-miR-548f-3p, hsa-miR-3690, hsa-miR-1226-3p, hsa-miR-4714-3p, hsa-miR-7113-3p, hsa-miR-372-5p, hsa-miR-766-5p, hsa-miR-520b-3p, hsa-miR-186-3p, hsa-miR-302a-3p, hsa-miR-548v, hsa-miR-4781-3p, hsa-miR-578,
hsa-miR-365b-5p, hsa-miR-6875-3p, hsa-miR-3194-5p, hsa-miR-6802-3p, hsa-miR-6884-3p, hsa-miR-6779-5p, hsa-miR-6134, hsa-miR-6088, hsa-miR-4763-3p, hsa-miR-106a-5p, hsa-miR-601, hsa-miR-6770-5p, hsa-miR-940, hsa-miR-6869-5p, hsa-miR-8076, hsa-miR-3148, hsa-miR-1273h-5p, hsa-miR-1295b-5p, hsa-miR-548f-5p, hsa-miR-5000-3p, hsa-miR-7114-5p, hsa-miR-7114-3p, hsa-miR-564, hsa-miR-4731-5p, hsa-miR-6735-5p,
hsa-miR-1249-5p, hsa-miR-106b-5p, hsa-miR-6829-3p, hsa-miR-210-3p, hsa-miR-3913-3p, hsa-miR-513a-3p, hsa-miR-3691-3p, hsa-miR-320a-3p, hsa-miR-203a-5p, hsa-miR-92b-3p, hsa-miR-4433a-3p, hsa-miR-4666a-5p, hsa-miR-1910-5p, hsa-miR-7110-3p, hsa-miR-6129, hsa-miR-3924, hsa-miR-548bb-3p, hsa-miR-211-5p, hsa-miR-525-5p, hsa-miR-1305, hsa-miR-660-3p, hsa-miR-5589-5p, hsa-miR-6734-3p, hsa-miR-500b-5p, hsa-miR-3074-3p,
hsa-miR-7977, hsa-miR-1180-5p, hsa-miR-4755-3p, hsa-miR-613, hsa-miR-887-5p, hsa-miR-6788-5p, hsa-miR-1304-5p, hsa-miR-5703, hsa-miR-619-3p, hsa-miR-154-3p, hsa-miR-4529-3p, hsa-miR-378a-5p, hsa-miR-302e, hsa-miR-550b-2-5p, hsa-miR-331-5p, hsa-miR-1247-3p, hsa-miR-582-5p, hsa-miR-758-5p, hsa-miR-3678-3p, hsa-miR-4789-3p, hsa-miR-4435, hsa-miR-412-3p, hsa-miR-4701-5p, hsa-miR-491-3p, hsa-miR-378c,
hsa-miR-3613-3p, hsa-miR-520a-5p, hsa-miR-6715b-3p, hsa-miR-6124, hsa-miR-6828-5p, hsa-miR-5681a, hsa-miR-3155b, hsa-miR-1199-5p, hsa-miR-5006-3p, hsa-miR-190a-5p, hsa-miR-552-3p, hsa-miR-4728-5p, hsa-miR-421, hsa-miR-93-5p, hsa-miR-3689a-3p, hsa-miR-34a-5p, hsa-miR-1910-3p, hsa-miR-6499-3p, hsa-miR-1233-5p, hsa-miR-587, hsa-miR-6852-3p, hsa-miR-4755-5p, hsa-miR-4487, hsa-miR-5701, hsa-miR-552-5p,
hsa-miR-17-5p, hsa-miR-4695-5p, hsa-miR-362-3p, hsa-miR-371b-5p, hsa-miR-4687-5p, hsa-miR-4485-5p, hsa-miR-197-3p, hsa-miR-4743-3p, hsa-miR-378h, hsa-miR-1468-3p, hsa-miR-6776-5p, hsa-miR-512-5p, hsa-miR-609, hsa-miR-4769-3p, hsa-miR-3619-5p, hsa-miR-548z, hsa-miR-375-3p, hsa-miR-6778-5p, hsa-miR-885-3p, hsa-miR-150-5p, hsa-miR-5009-5p, hsa-miR-4480, hsa-miR-920, hsa-miR-4433b-5p, hsa-miR-340-5p,
hsa-miR-6832-3p, hsa-miR-3606-3p, hsa-miR-5582-3p, hsa-miR-5193, hsa-miR-4680-5p, hsa-miR-374c-5p, hsa-miR-7851-3p, hsa-miR-6858-3p, hsa-miR-513a-5p, hsa-miR-1912-3p, hsa-miR-8087, hsa-miR-6836-3p, hsa-miR-6753-5p, hsa-miR-383-3p, hsa-miR-4433b-3p, hsa-miR-512-3p, hsa-miR-4793-3p, hsa-miR-1269a, hsa-miR-33a-5p, hsa-miR-888-3p, hsa-miR-4428, hsa-miR-8058, hsa-miR-4307, hsa-miR-6074, hsa-miR-4750-3p,
hsa-miR-4684-5p, hsa-miR-488-3p, hsa-miR-4524a-3p, hsa-miR-7843-5p, hsa-miR-651-3p, hsa-miR-493-3p, hsa-miR-548ao-3p, hsa-miR-26b-5p, hsa-miR-1224-3p, hsa-miR-6130, hsa-miR-140-3p, hsa-miR-376a-3p, hsa-miR-3529-3p, hsa-miR-196a-5p, hsa-miR-371a-5p, hsa-miR-6864-3p, hsa-miR-5003-3p, hsa-miR-378a-3p, hsa-miR-5583-3p, hsa-miR-122-5p, hsa-miR-6736-5p, hsa-miR-3621, hsa-miR-605-5p, hsa-miR-144-5p, hsa-miR-34b-3p,
hsa-miR-6075, hsa-miR-939-3p, hsa-miR-3934-5p, hsa-miR-550a-5p, hsa-miR-520a-3p, hsa-miR-367-3p, hsa-miR-510-5p, hsa-miR-4524b-3p, hsa-miR-4677-3p, hsa-miR-204-3p, hsa-let-7b-5p, hsa-miR-7702, hsa-miR-4436a, hsa-miR-20a-3p, hsa-miR-4469, hsa-miR-484, hsa-miR-6823-5p, hsa-miR-3682-5p, hsa-miR-548ah-3p, hsa-miR-6879-5p, hsa-miR-4510, hsa-miR-586, hsa-miR-3180-3p, hsa-miR-136-5p, hsa-miR-6890-3p,
hsa-miR-206, hsa-miR-4747-5p, hsa-miR-3649, hsa-miR-20b-5p, hsa-miR-661, hsa-miR-5196-5p, hsa-miR-6851-3p, hsa-miR-4742-3p
